microRNA set: hypoxia-inducible factor-1alpha signaling pathway (GO:0097411)
Species: Mus musculus
Database: miEAA, GO Annotations indirect mature

microRNAs (30):
- mmu-miR-124-3p
- mmu-miR-101b-3p
- mmu-miR-3110-5p
- mmu-miR-20b-5p
- mmu-miR-1896
- mmu-miR-28a-5p
- mmu-miR-129-1-3p
- mmu-miR-758-3p
- mmu-miR-3085-3p
- mmu-miR-106a-5p
- mmu-miR-3064-5p
- mmu-miR-15a-5p
- mmu-miR-5101
- mmu-miR-107-3p
- mmu-miR-1198-5p
- mmu-miR-681
- mmu-miR-31-5p
- mmu-miR-874-3p
- mmu-miR-129-5p
- mmu-miR-101a-3p
- mmu-miR-541-5p
- mmu-miR-5125
- mmu-miR-144-3p
- mmu-miR-129-2-3p
- mmu-miR-210-3p
- mmu-miR-3099-3p
- mmu-miR-375-3p
- mmu-miR-199a-5p
- mmu-miR-17-3p
- mmu-miR-24-3p
